intramolecular phosphotransferase activity
Arabidopsis thaliana, Gene Ontology annotations

Catalysis of the transfer of a phosphate group from one position to another within a single molecule.

Identifier: GO:0016868
Synonyms: intramolecular transferase activity, phosphotransferases; phosphomutase activity; phosphotransferase activity, with regeneration of donors, apparently catalyzing intramolecular transfers
Parent terms: is a intramolecular transferase activity
Child terms with annotated genes: phosphoacetylglucosamine mutase activity (1); phosphoglucomutase activity (5); phosphomannomutase activity (2); phosphoglycerate mutase activity (6)
Aspect: molecular function
Evidence codes: IEA electronic annotation

Genes annotated directly: enables, IEA (7):
- DRT101 (phosphoglucosamine mutase-like protein)
- PGM3 (Phosphoglucomutase/phosphomannomutase family protein)
- AT5G17530 (phosphoglucosamine mutase family protein)
- PGM
- AT1G22170 (Phosphoglycerate mutase family protein)
- AT1G70820 (phosphoglucomutase, putative / glucose phosphomutase)
- PGM2 (Phosphoglucomutase/phosphomannomutase family protein)

Further genes annotated to more specific terms (5):
- AT3G30841 (Cofactor-independent phosphoglycerate mutase)
- AT4G09520 (Cofactor-independent phosphoglycerate mutase)
- iPGAM1 (Phosphoglycerate mutase, 2,3-bisphosphoglycerate-independent)
- iPGAM2 (Phosphoglycerate mutase, 2,3-bisphosphoglycerate-independent)
- PMM (phosphomannomutase)
